GO term: regulation of developmental pigmentation
Species: Mus musculus
Database: Gene Ontology annotations
Description: Any process that modulates the frequency, rate or extent of the developmental process that results in the deposition of coloring matter in an organism.
Identifier: GO:0048070
Synonyms: regulation of pigmentation during development
Parent terms: is a regulation of pigmentation
Regulates: regulates developmental pigmentation
Child terms with annotated genes: regulation of eye pigmentation (2); negative regulation of developmental pigmentation (2); positive regulation of developmental pigmentation (8)
Aspect: biological process
Evidence codes: IGI genetic interaction; IMP mutant phenotype

Genes annotated directly (6):
- Bcl2l11 (BCL2 like 11): acts upstream of or within, IGI with Bcl2 PMID:15818405
- Adamts9 (ADAM metallopeptidase with thrombospondin type 1 motif 9): acts upstream of or within, IGI with Adamts20 PMID:18454205
- Bcl2 (B cell leukemia/lymphoma 2): acts upstream of or within, IGI with Bcl2l11 PMID:15818405
- Edn3 (endothelin 3): acts upstream of or within, IMP PMID:14138974
- Vps33a (VPS33A CORVET/HOPS core subunit): acts upstream of or within, IMP PMID:12538872
- Adamts20 (ADAM metallopeptidase with thrombospondin type 1 motif 20): acts upstream of or within, IMP PMID:14138974; IGI with Adamts9 PMID:18454205; IGI with Kit PMID:18454205; IMP PMID:18454205

Further genes annotated to more specific terms (8):
- Bax (BCL2-associated X protein)
- Bloc1s5 (biogenesis of lysosomal organelles complex-1, subunit 5, muted)
- Bloc1s6 (biogenesis of lysosomal organelles complex-1, subunit 6, pallidin)
- Ihh (Indian hedgehog)
- Kitl (kit ligand)
- Spns2 (SPNS lysolipid transporter 2, sphingosine-1-phosphate)
- Tpcn2 (two pore segment channel 2)
- Zeb2 (zinc finger E-box binding homeobox 2)
